# Lafora disease 2

Organism: Xenopus tropicalis
Source: Alliance of Genome Resources disease annotations
Evidence codes: IEA electronic annotation

A Lafora disease that has material basis in homozygous or compound heterozygous mutation in the NHLRC1 gene, which encodes malin, on chromosome 6p22.

Associated genes (1):
- nhlrc1 (NHL repeat containing E3 ubiquitin protein ligase 1): implicated via orthology, IEA based on NHLRC1 (Hsa)

Identifier: DOID:0061211
Synonyms: EPM2B; MELF2; myoclonic epilepsy of Lafora 2; progressive myoclonic epilepsy 2B
Parent terms: is a Lafora disease
